Organism: Arabidopsis thaliana
Source: Gene Ontology annotations
Aspect: molecular function
Evidence codes: IDA direct assay

Genes annotated directly (2):
- CAC1 (chloroplastic acetylcoenzyme A carboxylase 1): enables, IDA PMID:11299381
- BCCP2: enables, IDA PMID:11299381

GO term: biotin binding
Binding to biotin (cis-tetrahydro-2-oxothieno(3,4-d)imidazoline-4-valeric acid), the (+) enantiomer of which is very widely distributed in cells and serves as a carrier in a number of enzymatic beta-carboxylation reactions.
Identifier: GO:0009374
Synonyms: vitamin B7 binding; vitamin H binding
Parent terms: is a vitamin binding; is a monocarboxylic acid binding; is a heterocyclic compound binding; is a sulfur compound binding
